# Streptococcal lymphadenitis of swine

Organism: Homo sapiens
Source: DisGeNET, all sources
Class: Disease or Syndrome

Score below 0.1, mostly text-mined (13):
ALDH3A2, MRC1, KRT18, MLH1, MSH2, POLD1, POLE, IQCB1, NXPH3, DNAJC13, NPHP3, WDR19, SCLT1

UMLS: C0275814
